# unsaturated fatty acid metabolic process (GO:0033559)

Organism: Mus musculus
Source: miEAA, GO Annotations indirect mature

microRNAs (6):
mmu-miR-129-1-3p, mmu-miR-129-2-3p, mmu-miR-1896, mmu-miR-3064-5p, mmu-miR-3071-5p, mmu-miR-3085-3p
